# dendrite morphogenesis (GO:0048813)

Organism: Danio rerio
Source: FishEnrichr library GO Biological Process 2018
Set type: genes annotated to a Gene Ontology biological process

Genes (19):
map6a, btbd3b, si:ch1073-450f2, shank3b, ctnna2, shank2b, sdc2, ctnnd2b, ulk2, tenm3, btbd3a, rbpms2b, ephb3a, shank1, rbpms2a, tmem106bb, map6b, prmt8b, shank3a
